Organism: Mus musculus
Source: Gene Ontology annotations
Aspect: biological process
Evidence codes: IBA biological aspect of ancestor; IDA direct assay; IEA electronic annotation; IMP mutant phenotype; ISO sequence orthology; NAS non-traceable author statement

Genes annotated directly (15):
- Appl1 (adaptor protein, phosphotyrosine interaction, PH domain and leucine zipper containing 1): involved in, IEA; ISO
- Cbln1 (cerebellin 1 precursor protein): involved in, IMP PMID:29691328; IBA
- Nlgn1 (neuroligin 1): involved in, NAS PMID:29504935
- L1cam (L1 cell adhesion molecule): involved in, IDA (occurs in GABA-ergic synapse; occurs in neocortex) PMID:30846310; IMP (occurs in GABA-ergic synapse; occurs in neocortex) PMID:30846310
- Sdf4 (stromal cell derived factor 4): involved in, ISO
- Cbln2 (cerebellin 2 precursor protein): involved in, IMP PMID:29691328; IBA
- C1ql1 (complement component 1, q subcomponent-like 1): acts upstream of or within, IMP (occurs in cerebellum molecular layer) PMID:25611509 | involved in, IBA
- Grn (granulin): involved in, IDA (occurs in cerebellar climbing fiber to Purkinje cell synapse) PMID:29398357; IMP (occurs in cerebellar climbing fiber to Purkinje cell synapse) PMID:29398357
- Sort1 (sortilin 1): involved in, IDA (occurs in cerebellar climbing fiber to Purkinje cell synapse) PMID:29398357; IMP (occurs in cerebellar climbing fiber to Purkinje cell synapse) PMID:29398357
- Cntnap2 (contactin associated protein-like 2): involved in, IMP PMID:25951243; IMP (occurs in pyramidal neuron) PMID:31141683
- Sema3a (sema domain, immunoglobulin domain (Ig), short basic domain, secreted, (semaphorin) 3A): involved in, IDA (occurs in cerebellar climbing fiber to Purkinje cell synapse) PMID:24831527; IMP (occurs in cerebellar climbing fiber to Purkinje cell synapse) PMID:24831527
- Dipk1c (divergent protein kinase domain 1C): acts upstream of or within, IMP PMID:35858575
- Adgrb3 (adhesion G protein-coupled receptor B3): acts upstream of or within, IMP (occurs in cerebellum molecular layer) PMID:25611509
- Plxna4 (plexin A4): involved in, IDA (occurs in cerebellar climbing fiber to Purkinje cell synapse) PMID:24831527; IMP (occurs in cerebellar climbing fiber to Purkinje cell synapse) PMID:24831527
- Nrxn1 (neurexin I): involved in, NAS PMID:29504935

Genes annotated directly: involved in, IBA (6):
- C1ql2 (complement component 1, q subcomponent-like 2)
- C1ql3 (C1q-like 3)
- C1ql4 (complement component 1, q subcomponent-like 4)
- C1qtnf3 (C1q and tumor necrosis factor related protein 3)
- Cbln3 (cerebellin 3 precursor protein)
- Cbln4 (cerebellin 4 precursor protein)

Complexes and other annotated entities (2):
- NLGN1(-SSA-SSB) - NRXN1-beta(-SS4) complex: involved in, NAS PMID:29504935
- NLGN1(+SSA+SSB) - NRXN1-beta(-SS4) complex: involved in, NAS PMID:29504935

Further genes annotated to more specific terms (38):
- Adgrl3 (adhesion G protein-coupled receptor L3)
- Arf6 (ARF GTPase 6)
- Bsn (bassoon)
- Cadm1 (cell adhesion molecule 1)
- Csmd2 (CUB and Sushi multiple domains 2)
- Ctbp2 (C-terminal binding protein 2)
- Ctnnd2 (catenin delta 2)
- Dgkz (diacylglycerol kinase zeta)
- Dlg1 (discs large MAGUK scaffold protein 1)
- Dlg2 (discs large MAGUK scaffold protein 2)
- Dlg3 (discs large MAGUK scaffold protein 3)
- Dlg4 (discs large MAGUK scaffold protein 4)
- Dlgap1 (DLG associated protein 1)
- Erc1 (ELKS/RAB6-interacting/CAST family member 1)
- Erc2 (ELKS/RAB6-interacting/CAST family member 2)
- Git1 (GIT ArfGAP 1)
- Hspa8 (heat shock protein family A (Hsp70) member 8)
- Itgb1 (integrin beta 1 (fibronectin receptor beta))
- Itgb3 (integrin beta 3)
- Magi2 (membrane associated guanylate kinase, WW and PDZ domain containing 2)
- Mpp2 (membrane protein, palmitoylated 2 (MAGUK p55 subfamily member 2))
- Ophn1 (oligophrenin 1)
- Pclo (piccolo (presynaptic cytomatrix protein))
- Ppfia2 (protein tyrosine phosphatase, receptor type, f polypeptide (PTPRF), interacting protein (liprin), alpha 2)
- Prickle1 (prickle planar cell polarity protein 1)
- Prickle2 (prickle planar cell polarity protein 2)
- Psd (pleckstrin and Sec7 domain containing)
- Rab3a (RAB3A, member RAS oncogene family)
- Rapsn (receptor-associated protein of the synapse)
- Rimbp2 (RIMS binding protein 2)
- Rims1 (regulating synaptic membrane exocytosis 1)
- Rims2 (regulating synaptic membrane exocytosis 2)
- Rims3 (regulating synaptic membrane exocytosis 3)
- Shank1 (SH3 and multiple ankyrin repeat domains 1)
- Shank2 (SH3 and multiple ankyrin repeat domains 2)
- Shank3 (SH3 and multiple ankyrin repeat domains 3)
- Syngap1 (synaptic Ras GTPase activating protein 1 homolog (rat))
- Tanc2 (tetratricopeptide repeat, ankyrin repeat and coiled-coil containing 2)

GO term: maintenance of synapse structure
A process that preserves the structural organistation and orientation of a synaptic cellular component such as the synaptic cytoskeleton and molecular scaffolds.
Identifier: GO:0099558
Synonyms: synaptic maintenance
Parent terms: is a cell junction maintenance; is a synapse organization
Child terms with annotated genes: maintenance of presynaptic active zone structure (10); maintenance of postsynaptic specialization structure (28)
